# Thiolase-like

Organism: Homo sapiens
Source: Harmonizome dataset InterPro Predicted Protein Domain Annotations
Set type: protein domain
Association: protein-protein domain associations by sequence similarity to domain signatures
Measurement: association by computational motif search

Genes (10):
ACAA1, ACAA2, ACAT1, ACAT2, FASN, HADHB, HMGCS1, HMGCS2, OXSM, SCP2

Link: https://www.ebi.ac.uk/interpro/entry/IPR016039
